Organism: Homo sapiens
Source: miEAA, miRPathDB GO Biological process mature

microRNAs (1):
hsa-miR-92a-1-5p

microRNA set: negative regulation of RNA polymerase II regulatory region sequence-specific DNA binding
